S1P2 pathway
Mus musculus, NCI-Nature Pathway Interaction Database, Enrichment Map gene sets

Note: members projected from human orthologs

Genes (24):
Cdh5, Elk1, Fos, Gna11, Gna12, Gna13, Gna14, Gna15, Gnai1, Gnai2, Gnai3, Gnao1, Gnaq, Gnaz, Irs1, Jun, Mapk1, Mapk14, Mapk3, Mapk8, Pak1, Rac1, Rhoa, S1pr2
